mitotic checkpoint complex
Caenorhabditis elegans, Gene Ontology annotations

A multiprotein complex that functions as a mitotic checkpoint inhibitor of the anaphase-promoting complex/cyclosome (APC/C). In budding yeast this complex consists of Mad2p, Mad3p, Bub3p and Cdc20p, and in mammalian cells it consists of MAD2, BUBR1, BUB3, and CDC20.

Identifier: GO:0033597
Synonyms: MCC
Parent terms: is a nuclear protein-containing complex
Aspect: cellular component
Evidence codes: IBA biological aspect of ancestor

Genes annotated directly (1):
- bub-3 (Mitotic checkpoint protein bub-3): part of, IBA
